Organism: Drosophila melanogaster
Source: Alliance of Genome Resources curated wild-type expression

Genes expressed here (20):
- arm (armadillo): (adult stage, in situ reporter) PMID:18809674
- bt (bent): (adult stage, nuclease protection assay) PMID:1359548; (pupal stage, RNA in situ) PMID:1910171; 1 more
- coil (coilin): (adult stage, immunohistochemistry) PMID:19158395
- ct (cut): (adult stage, immunohistochemistry) PMID:8330519
- da (daughterless): (adult stage, in situ reporter) PMID:18809674
- daw (dawdle): (adult stage, RT-PCR) PMID:24244197
- Lgr3 (Leucine-rich repeat-containing G protein-coupled receptor 3): (adult stage, RT-PCR) PMID:25064813
- Lgr4 (Leucine-rich repeat-containing G protein-coupled receptor 4): (adult stage, RT-PCR) PMID:25064813
- Mhc (Myosin heavy chain): (adult stage, in situ reporter) PMID:18691185
- nrm (neuromusculin): (adult stage, in situ reporter) PMID:8398154
- nrv1 (nervana 1): (adult stage, in situ reporter) PMID:10452950; (adult stage, protein expression) PMID:9648860
- Oamb (Octopamine receptor in mushroom bodies): (adult stage, RT-PCR) PMID:25743690
- Octbeta1R (Octopamine beta1 receptor): (adult stage, RT-PCR) PMID:25743690
- Octbeta2R (Octopamine beta2 receptor): (adult stage, RT-PCR) PMID:25743690
- Ork1 (Open rectifier K[+] channel 1): (adult stage, northern) PMID:8917578
- Rcd-1 (Required for cell differentiation 1): (adult stage, in situ reporter) PMID:22543869
- TyrR (Tyramine receptor): (adult stage, RT-PCR) PMID:25743690
- TyrRII (Tyramine receptor II): (adult stage, RT-PCR) PMID:25743690
- whd (withered): (adult stage, RT-PCR) PMID:20061394
- z (zeste): (pharate adult stage, northern) PMID:2853686

Further genes annotated to more specific terms (137):
Act79B Act88F Actn Akt Ald1 ap Atpalpha b babo betaTub60D bib blow bru1 bsf Bx cact Cbp53E Cf2 CG13917 CG4239 CG44247 cher chif Coq2 cpb
Csp Cyfip Cyt-b5-r DAAM Dgk dia DIP-epsilon dlg1 dpr10 dpr17 dsx ebd1 eve ewg Fas2 Fkbp12 fliI fln fru fz2 Gapdh1 Gdap1 GluRIIA GluRIIE Gpdh1
GstS1 Hipk how hry Hsp60C htl if Ilk Ilp3 Itpr kirre Klp68D La LamC lbe lectin-37Da lectin-37Db Lectin-galC1 Lnk mbc mbl Mef2 Mhcl mib2 Mlc1
MnM mys Nep4 nerfin-1 neur Nhe1 nonA Obsc Oct-TyrR Ogdh Opa1 Pak Pgk Pglym78 PGRP-LB qm Rbf Rbfox1 RhoGAP68F rk RyR salm sals sbb SCAR
Scp1 sd SERCA Sh sing sls sns ste24a Strn-Mlck superdeath Syt1 Syt12 TBPH tey Tig TkR86C Tm1 tmod tn Tpi TpnC4 TpnC41C tup unc-45 up
VAChT vg Vha16-1 Vha68-1 vn wg Wnt4 wupA Zasp52 Zasp66 Zasp67 zormin

Structure: adult muscle system
Muscle system of the adult.
Identifier: FBbt:00003218
Parent terms: is a muscle system; part of adult
Child terms with annotated genes: adult muscle cell (139); adult somatic muscle (122)
